Organism: Mus musculus (genes given as human orthologs)
Source: Harmonizome dataset MPO Gene-Phenotype Associations
Set type: phenotype
Association: gene-phenotype associations from phenotyping studies of knockout mice
Measurement: association by various assays depending on phenotype

Genes (91):
CASP2, TRIP13, WDR48, TEX12, GPR3, PEG3, MCM8, WNT4, ZP1, DMC1, PABPC1L, UBB, BCL2, MCM9, PADI6, LEPR, HSF2, KIT, CDC20, SPATA22, DDX4, LFNG, STRA8, ZP2, BRWD1,
ATR, SCARB1, TP73, TDRD1, STAG3, PTGS2, CDK5RAP2, LHB, SUN1, SOX3, ZP3, UBE3A, NPM2, ADRM1, NRIP1, FOXO3, FETUB, CTTN, BMP15, TET1, MAD2L2, MSH5, SLX4, PRDM1, TERB1,
KITLG, CCDC169-SOHLH2, IRS2, CCNB1IP1, RAD21L1, NOS3, RSPO1, FADS2, TBPL2, YBX2, SH2B1, FANCC, ZC3HC1, C1GALT1, FSHR, IMMP2L, CDK2, MEIOB, ZFX, REC8, NOBOX, FIGLA, FOXC1, PEPD, AMBP,
USP1, TERC, ATM, DND1, SMARCAD1, SPO11, NBN, MOS, RANBP9, FMN2, PTGER2, EXO1, LIN28A, TAF4B, PRDM9, CDC25B

Set: abnormal female germ cell morphology
any structural anomaly female germ cells whether they are undifferentiated or fully differentiated (Mammalian Phenotype Ontology, MP_0006361)
Link: http://www.informatics.jax.org/searches/Phat.cgi?id=MP:0006361
